Organism: Xenopus tropicalis
Source: Gene Ontology annotations
Aspect: molecular function
Evidence codes: IBA biological aspect of ancestor; IEA electronic annotation

Genes annotated directly (1):
- igf2r (insulin like growth factor 2 receptor): enables, IEA

Genes annotated directly: enables, IBA (4):
cplx3 lman1 lman2l lman2

GO term: D-mannose binding
Binding to mannose, a monosaccharide hexose, stereoisomeric with glucose, that occurs naturally only in polymerized forms called mannans.
Identifier: GO:0005537
Parent terms: is a monosaccharide binding
